PMC9289541-Table 7.xlsx-P4 Up-Feature
Homo sapiens, Enrichr library Rummagene signatures

Study: PMC9289541
Set type: gene sets mined from supplementary tables of open-access papers
Resource: https://rummagene.com/

Labelled up (1316):
A2M, A4GALT, ABCA5, ABCC1, ABHD17A, ABHD17B, ABHD17C, ABL1, ABRACL, ACE, ACKR3, ACOT6, ACSS1, ACTR6, ACVRL1, ADAM10, ADAMTS1, ADAMTS12, ADAMTS4, ADAMTS5, ADAMTS6, ADAMTS9, ADAP1, ADARB1, ADCY3,
ADCY4, ADGRE2, ADGRE5, ADGRF5, ADGRG1, ADGRL4, ADM, ADRA2B, AEBP1, AFAP1L1, AFF1, AGPAT1, AGTRAP, AHNAK, AIF1L, AKAP12, ALDOA, ALG10, ALG10B, ALPL, AMFR, AMH, AMIGO2, AMOTL1, ANGPT2,
ANGPTL2, ANKDD1A, ANKRD45, ANKRD55, ANKS1B, ANXA1, ANXA2, ANXA2P2, ANXA2R, AOC3, AP1S2, APBB2, APLN, APLNR, APLP2, APOLD1, APP, AQP1, ARAP3, ARGLU1, ARHGAP18, ARHGAP20, ARHGAP23, ARHGAP29, ARHGAP31,
ARHGAP39, ARHGDIB, ARHGEF12, ARHGEF15, ARHGEF17, ARHGEF19, ARHGEF3, ARHGEF6, ARHGEF7, ARID5B, ARL11, ARL13B, ARL15, ARL2BP, ARMCX5, ARRDC3, ASAH1, ASAP1, ATF6, ATL3, ATN1, ATOH8, ATP2B4, ATP5MG, ATP5MGL,
ATP7A, ATP7B, ATP8B1, ATP8B2, B2M, B3GALT6, B3GNT5, B4GALT5, BACE2, BAG3, BAHCC1, BAZ1B, BBS1, BCAM, BCAP29, BCL6B, BDKRB2, BECN1, BEST3, BHLHE40, BIRC3, BMP2K, BMS1, BNIP2, BOLA2,
BOLA2B, BST2, BTBD1, BTBD3, BTNL9, C1QTNF4, C1QTNF5, C2CD4B, C2CD5, C5AR2, CABIN1, CACNA2D1, CACNB3, CAGE1, CALCRL, CALHM2, CALHM5, CALM1, CAMKK1, CAPN2, CAPNS1, CARD19, CASKIN2, CASP1, CASP4,
CASP5, CASTOR1, CAV1, CAV2, CAVIN1, CAVIN3, CBL, CBLB, CBR3, CCDC122, CCDC13, CCDC71L, CCDC80, CCDC85A, CCDC85B, CCDC9B, CCL15, CCL23, CCM2L, CCN1, CCNYL1, CCNYL2, CCNYL3, CD101, CD109,
CD200, CD300LG, CD320, CD34, CD36, CD40, CD55, CD59, CD79B, CD81, CD9, CD93, CD99, CDC42EP3, CDC42EP5, CDH13, CDH24, CDH5, CDH6, CDIN1, CDIPT, CDK5R1, CDKN2A, CDKN2B, CDS2,
CDYL, CDYL2, CENPC, CEP112, CEP85, CERCAM, CFAP92, CH25H, CHAD, CHID1, CHKB, CHRAC1, CHRM3, CHST7, CHSY1, CHSY3, CIPC, CITED4, CLDN5, CLDND1, CLEC14A, CLEC3B, CLEC4D, CLIC1, CLIC4,
CLIC5, CMTM3, CNPY3, CNRIP1, COL12A1, COL15A1, COL16A1, COL19A1, COL4A1, COL4A2, COL4A4, COL6A2, COX7A1, CPEB2, CPLX1, CPM, CPN2, CPNE2, CPT1C, CRACDL, CRACR2B, CRIM1, CRIP2, CROCC2, CRYBG3,
CSGALNACT1, CTBP2, CTDSPL, CTNND1, CTTNBP2NL, CTU1, CUX1, CX3CL1, CXXC4, CYB561, CYB561D1, CYB5R3, CYP4V2, CYRIA, CYSLTR1, CYYR1, DAB2, DAGLB, DCHS1, DCLK2, DCUN1D2, DDIT4, DEGS1, DENND3, DEXI,
DGKD, DGKE, DGKH, DGKI, DGKK, DGKZ, DHRS7B, DIPK1B, DIPK2B, DLC1, DLEU7, DLL1, DLL4, DNAAF11, DNAAF9, DNASE1L3, DNHD1, DNM3, DOCK1, DOCK6, DOCK9, DOK5, DPEP2, DPF3, DPP10,
DPYSL2, DPYSL3, DRC2, DTNBP1, DUOX1, DUSP1, DUSP4, DUSP5, DUSP6, DYNC2H1, DYRK2, DYRK3, DYSF, EBF1, EBF2, ECSCR, EDDM13, EDN1, EDNRB, EFCAB6, EFEMP2, EFNB1, EFNB2, EFR3B, EGFL7,
EHD3, EHD4, EHMT1, EID1, ELAVL2, ELF4, ELK3, EMCN, EML1, EML3, EMP1, EMP2, ENG, ENO2, ENTR1, EOGT, EPAS1, EPB41L4A, EPHA4, EPHB4, EPHX4, ERBIN, ERCC3, ERG, ESAM,
ESM1, ETS1, ETS2, EVA1B, EVA1C, EXOC1, EXOC3L1, EXOC3L2, EZH1, F2R, F8, F8A1, F8A2, F8A3, FAAP100, FAM107A, FAM110A, FAM110D, FAM114A2, FAM131A, FAM167B, FAM171B, FAM174B, FAM219A, FAM227A,
FAM228A, FAM234B, FAM3D, FAM43A, FAM53B, FAR1, FAT4, FATE1, FBH1, FBN1, FBXL7, FBXO2, FBXO31, FBXO33, FCRLB, FGD5, FGFR2, FHL1, FHL3, FHOD1, FIBCD1, FILIP1, FIZ1, FKBP1A, FKBP1C,
FKBP9, FLNA, FLT1, FLT4, FOLH1, FOLH1B, FOS, FOSB, FOSL2, FOXC2, FRMD4A, FRMD4B, FSCN1, FSD1L, FSTL1, FTSJ1, FUT1, FXYD5, FXYD6, FXYD6P3, FYN, FYTTD1, FZD4, GAB1, GAB3,
GABRD, GABRE, GALNT10, GALNT14, GALNT15, GALNT18, GAREM2, GAS6, GAS7, GASK1B, GBA2, GDPD5, GGT5, GIMAP1, GIMAP4, GIMAP6, GIMAP7, GIMAP8, GIPC3, GJA1, GJA4, GKN2, GLI3, GLS, GLT8D2,
GMFG, GNA13, GNA14, GNAI2, GNAQ, GNAS, GNB1, GNB4, GNG11, GOLGB1, GOLPH3L, GP1BA, GP5, GPIHBP1, GPR160, GPR3, GPR4, GPRC5B, GPX8, GRAP, GRAPL, GRB10, GRM2, GRM3, GRN,
GSN, GUK1, GYPC, HBEGF, HDAC7, HDGFL3, HEATR5B, HECTD3, HECW2, HEG1, HES1, HIF1A, HIP1, HLX, HMCN1, HMGXB3, HOPX, HOXB4, HOXB5, HOXB6, HPGD, HPS6, HS3ST1, HSPA12B, HSPB2,
HSPG2, HTRA1, HUS1B, HVCN1, HYAL2, ICAM2, ID1, ID3, IER2, IFI27, IFI27L1, IFI27L2, IFI44, IFI44L, IFIT1, IFIT1B, IFITM1, IFITM2, IFITM3, IFT27, IFT46, IGFBP3, IGFBP4, IGFBP5, IGFBP7,
IGHMBP2, IL13RA2, IL15RA, IL2, IL27RA, IL3RA, IL6ST, INAFM2, INF2, INHBB, INKA1, INMT, INPP4B, INPP5J, INPP5K, INSR, IPO11, IPPK, IQGAP1, IRAG1, IRAG2, IRAK3, IRAK4, ISG15, ITGA3,
ITGAD, ITGB1, ITIH5, ITM2A, ITM2B, ITPKB, ITPRIP, ITPRIPL2, IVNS1ABP, JAG1, JAG2, JAM2, JAM3, JCAD, JHY, JUN, JUNB, JUND, KALRN, KANK2, KANK3, KATNA1, KATNAL2, KCNC4, KCNE3,
KCNJ2, KCNK5, KCNK6, KCNN3, KCTD15, KDR, KIAA1614, KIAA1671, KIF17, KIF19, KIF3A, KIF3C, KIF9, KIFC3, KIRREL1, KLF2, KLF4, KLHL34, KLHL35, KLHL4, KRT27, L3HYPDH, LAIR1, LAIR2, LAMA4,
LAMA5, LAPTM5, LAYN, LBH, LCLAT1, LDB2, LDLRAD3, LEMD2, LENG8, LEPROT, LGALS1, LGALS9, LGALS9B, LGALS9C, LGI2, LHFPL6, LIFR, LIMCH1, LIMK2, LIMS2, LMO2, LNPEP, LOXL2, LPAR4, LPAR6,
LRP4, LRRC26, LRRC34, LRRC46, LRRC47, LRRC4B, LRRC69, LRRC8A, LRRC8C, LRRFIP1, LRRTM2, LUZP1, LUZP2, LXN, LY6K, LY96, LYVE1, LZTFL1, MACF1, MACIR, MAGI1, MAML1, MAMLD1, MAP1B, MAP2,
MAP4, MAP6, MAPK11, MAPK8IP2, MAPRE2, MARCHF2, MARK4, MAU2, MB21D2, MBD6, MBLAC1, MCAM, MCF2L, MCOLN1, MCU, MECOM, MED23, MEF2C, MEGF11, MEIG1, MEPCE, METRN, METTL9, MFRP, MFSD11,
MGAT5, MGP, MGST3, MIDN, MIGA2, MLF1, MLXIP, MMP1, MMP14, MMP15, MMP2, MMRN1, MMRN2, MNDA, MNT, MOB2, MOB3A, MOB3B, MON2, MOSMO, MRGBP, MSANTD3, MSN, MSRB3, MSS51,
MSX1, MTA1, MTUS1, MXRA7, MYADM, MYCT1, MYH9, MYL3, MYL6, MYL9, MYLK, MYMX, MYO10, MYO6, MYT1, NAGLU, NAGPA, NAV1, NAV3, NBDY, NCCRP1, NCK2, NEBL, NEMF, NES,
NETO2, NEURL1B, NFATC1, NFATC2IP, NFIB, NHERF2, NHLH1, NHSL2, NIBAN2, NID2, NISCH, NKTR, NLRC3, NLRC5, NLRP1, NME8, NNMT, NOCT, NOL4L, NOMO1, NOMO2, NOMO3, NOS3, NOSTRIN, NOTCH1,
NOTCH4, NOVA2, NPDC1, NPHP1, NPHP3, NPNT, NPR1, NQO1, NR2F2, NRN1, NRP1, NRP2, NRROS, NSUN2, NUAK1, NUDT1, NXPH3, OAS2, ODF2L, OIT3, OLFM1, OLFML2A, ORAI2, OSBPL1A, OSBPL3,
OSTF1, P2RY1, P2RY6, P3H2, P4HA3, PABIR3, PABPC1, PABPC3, PABPC4L, PACSIN1, PALB2, PALD1, PALM, PAM, PAPOLG, PATZ1, PCDH12, PCDH17, PCDH18, PCDH9, PCDHB10, PCDHB9, PCNX2, PCSK5, PCSK7,
PCYT1A, PCYT1B, PDE10A, PDE1B, PDE2A, PDE4B, PDE6D, PDE8A, PDE8B, PDGFA, PDGFB, PDGFD, PDZD4, PEAK1, PECAM1, PGF, PGM2L1, PHACTR2, PHC2, PHF10, PHF12, PHF20L1, PHLDB1, PICALM, PIEZO1,
PIEZO2, PIGK, PIK3C2B, PIK3R3, PINK1, PIP4K2C, PIP5K1C, PITPNC1, PITPNM1, PIWIL1, PKM, PKN1, PLAU, PLCB1, PLCG1, PLCH2, PLCL2, PLEKHA5, PLEKHG2, PLEKHG5, PLEKHO1, PLK2, PLP2, PLPP1, PLPP3,
PLVAP, PLXDC2, PLXNB2, PLXND1, PMEPA1, PMP22, PNMA8B, PODXL, POLR2B, POMC, POU2F1, PPCS, PPDPF, PPFIA3, PPFIBP1, PPIC, PPID, PPL, PPP1R13L, PPP1R14A, PPP1R15A, PPP1R18, PPP1R1A, PPP1R2, PPP1R2B,
PPP1R2P1, PPP1R3B, PPP2R5D, PPP6C, PPP6R3, PRAG1, PRCD, PRCP, PRDM1, PRDM4, PREX1, PRICKLE1, PRKAA1, PRKAG2, PRKCE, PRKCH, PRKD2, PRKX, PRKY, PRMT1, PRR14, PRR5L, PRRC2B, PRRT2, PRSS21,
PRSS23, PSMB2, PSMB8, PSMB9, PTGER3, PTK2, PTP4A3, PTPN12, PTPRB, PTPRE, PTPRM, PTPRN2, PXDN, PYHIN1, RAB1B, RAB1C, RAB21, RAB31, RAB33A, RAB3GAP1, RAB5B, RABAC1, RABL6, RAD21, RAG1,
RAI14, RAI2, RALB, RALGAPB, RAMP2, RAMP3, RAPGEF1, RAPGEF2, RAPGEF4, RAPGEF5, RARB, RARG, RASGRF2, RASGRP3, RASIP1, RASSF9, RB1, RBAK, RBM14, RBM14-RBM4, RBM22, RBM5, RBMS2, RBMS3, RBP7,
RCAN2, RCBTB2, RDH13, REC8, RELL2, REM1, RERE, RERG, RFLNB, RFTN1, RFTN2, RFX8, RGCC, RGL1, RGL2, RGS12, RGS3, RHBDF1, RHOA, RHOC, RHOJ, RIN1, RIN2, RIN3, RIPOR1,
RNASE1, RNF114, RNF135, RNF145, RNF44, ROBO4, ROM1, ROPN1L, RP1, RPP25, RPRD1B, RSAD2, RSRC1, RSU1, RTN2, RTN4RL1, RUMY1, RUMY2, RUMY3, RUMY4, RUNX1T1, RUSC2, S100A11, S100PBP, S1PR1,
S1PR5, SAMD14, SAP30, SBK1, SCARF1, SCART1, SCGB3A1, SCN1B, SDS, SEC14L1, SECISBP2L, SELENOM, SELENON, SELENOW, SEMA3A, SEMA3F, SEMA6A, SEMA6B, SEMA6D, SEPTIN4, SERF1A, SERF1B, SERINC3, SERPINB2, SERPINB6,
SERPINH1, SERPINI1, SERTAD3, SETD3, SGK1, SH2B3, SH2D3C, SH3BGRL, SH3BGRL3, SH3BP2, SH3BP5, SH3GLB1, SH3TC2, SHANK3, SHC1, SHE, SHISA2, SHMT1, SHROOM4, SIPA1, SIPA1L2, SKAP2, SKI, SLC10A6, SLC12A5,
SLC15A3, SLC16A14, SLC16A3, SLC16A7, SLC18B1, SLC1A4, SLC22A4, SLC27A3, SLC2A14, SLC2A3, SLC35E4, SLC35F2, SLC35G2, SLC39A13, SLC3A2, SLC44A2, SLC48A1, SLC4A5, SLC67A1, SLC7A11, SLCO2A1, SLCO3A1, SLFN11, SLFN12, SLFN12L,
SLFN13, SLFN5, SLK, SMAD6, SMAD7, SMAD9, SMAGP, SMCHD1, SMOX, SMTN, SMURF1, SNAI2, SNAP23, SNCG, SNED1, SNRK, SNTB2, SNX24, SNX3, SNX31, SOCS2, SOCS3, SOCS4, SOX17, SOX18,
SOX7, SPAAR, SPACA6, SPARC, SPARCL1, SPART, SPATA6, SPESP1, SPIDR, SPIRE1, SPNS2, SPRY1, SPRY4, SPTAN1, SPTBN1, SRFBP1, SRGAP2, SRL, SRPK2, SRRM3, SSBP4, ST6GALNAC3, ST6GALNAC4, ST7, ST8SIA4,
STAB1, STARD9, STAT3, STC1, STC2, STING1, STK10, STOM, STX7, SUFU, SULT1C3, SULT1C4, SUSD4, SWAP70, SYNE2, SYNJ2, SYNM, SYNPO, SYT11, TACR2, TAMALIN, TAMM41, TANC2, TAOK3, TAP1,
TAPBP, TAX1BP3, TBC1D30, TBC1D8B, TBKBP1, TBXA2R, TCF4, TCF7L1, TCIM, TCN2, TEK, TEX14, TEX264, TGFB1I1, TGFBR2, TGFBR3, TGM2, THBD, THBS1, THSD1, THSD4, THSD7A, THSD7B, THY1, TIE1,
TIMP1, TIMP2, TIMP3, TINAGL1, TLNRD1, TM4SF1, TM7SF3, TMC1, TMC6, TMEM100, TMEM107, TMEM121, TMEM144, TMEM184B, TMEM191B, TMEM191C, TMEM204, TMEM212, TMEM233, TMEM234, TMEM236, TMEM255B, TMEM39B, TMEM47, TMEM50A,
TMEM50B, TMEM88, TMEM94, TMIE, TMOD2, TMSB10, TMSB4X, TMTC1, TNFAIP1, TNFRSF4, TNFSF10, TNNT3, TNRC6A, TNXA, TNXB, TOX2, TP53I11, TP53INP2, TPM4, TPRA1, TRAPPC3L, TRIB1, TRIL, TRIM11, TRIM17,
TRIM47, TRIOBP, TRPC6, TSC22D3, TSHR, TSPAN11, TSPAN15, TSPAN18, TSPAN2, TSPAN7, TSPO, TTLL5, TTYH1, TUBB6, UACA, UBASH3B, UBE2Q1, UBL3, UEVLD, UMODL1, UNC5B, USF3, USHBP1, USP39, USP40,
USP8, UTP15, VAMP5, VASH1, VASP, VAT1, VEGFC, VGLL4, VIM, VIPR1, VOPP1, VPS37B, VPS4A, VWA1, VWF, WARS1, WASF2, WASHC4, WDR46, WDR49, WDR74, WDR86, WDR90, WIPF1, WIZ,
WRAP53, WWTR1, XAF1, YBX3, YEATS2, YIPF2, YPEL2, YTHDC2, YWHAB, YWHAH, ZBTB22, ZBTB4, ZBTB44, ZBTB46, ZBTB7A, ZC2HC1A, ZDHHC14, ZDHHC16, ZDHHC8, ZEB1, ZEB2, ZFP30, ZFP36, ZFP36L2, ZFP90,
ZFPM2, ZMYM3, ZNF25, ZNF426, ZNF436, ZNF462, ZNF467, ZNF493, ZNF521, ZNF532, ZNF541, ZNF600, ZNF880, ZNFX1, ZNRD2, ZYX
